abnormal S-phase DNA damage checkpoint
Schizosaccharomyces pombe, PomBase single-locus phenotype annotations

A mitotic cell cycle checkpoint phenotype in which the S phase DNA damage checkpoint (also known as the intra-S phase DNA damage checkpoint) is abnormal. The S phase DNA damage checkpoint slows progression through S phase in response to DNA damage. In a mutant, the checkpoint may fail to arrest or delay cell cycle progression under appropriate conditions, or the incidence or duration of arrest or delay may differ from wild type under any specified set of conditions.

Identifier: FYPO:0000007
Synonyms: abnormal intra-S DNA damage checkpoint; abnormal mitotic S-phase DNA damage checkpoint; abnormal S-phase DNA damage checkpoint during mitotic cell cycle; abnormal S-phase DNA damage checkpoint during vegetative growth; DNA damage checkpoint defects, S-phase
Parent terms: is a abnormal mitotic DNA damage checkpoint
Child terms with annotated genes: abolished response to S-phase DNA damage checkpoint signaling (8); decreased response to S-phase DNA damage checkpoint signaling (3); abnormal S-phase DNA damage checkpoint during cellular response to methyl methanesulfonate (4); increased activation of S-phase DNA damage checkpoint (2)

Genes whose perturbation gives this phenotype (3):
- dbl1 (protein Dbl1): dbl1delta (deletion, Flow cytometry data) PMID:22681890
- rad9 (checkpoint clamp complex protein Rad9): rad9::ura4+ (disruption, Not assayed or wild type, Flow cytometry data) PMID:9566891
- rqh1 (RecQ type DNA helicase Rqh1): rqh1::ura4 (disruption, Not assayed or wild type, Flow cytometry data) PMID:9566891; rqh1+ (wild_type, Overexpression, microscopy) PMID:9566891

Further genes annotated to more specific terms (13):
- eme1 (Holliday junction resolvase subunit Eme1)
- cdc25 (protein tyrosine phosphatase Cdc25)
- tel2 (TTT co-chaperone complex LRR repeat subunit Tel2)
- cdc2 (cyclin-dependent protein kinase Cdk1/Cdc2)
- mus81 (Holliday junction resolvase subunit Mus81)
- pol1 (DNA-directed DNA polymerase alpha catalytic subunit POL1)
- swi1 (replication fork protection complex subunit Swi1)
- sfr1 (DNA recombination mediator Sfr1)
- cds1 (replication checkpoint kinase cds1)
- top3 (DNA topoisomerase III)
- mrc1 (claspin)
- rad3 (ATR checkpoint kinase Rad3)
- hst4 (histone deacetylase, Sirtuin family, NAD-dependent Hst4)
